microRNA set: SREBP-SCAP complex retention in endoplasmic reticulum (GO:0036316)
Species: Homo sapiens
Database: miEAA, GO Annotations indirect mature

microRNAs (114):
- hsa-miR-1-5p
- hsa-miR-100-5p
- hsa-miR-103a-3p
- hsa-miR-106b-5p
- hsa-miR-107
- hsa-miR-10b-3p
- hsa-miR-1267
- hsa-miR-1277-5p
- hsa-miR-1323
- hsa-miR-134-3p
- hsa-miR-142-3p
- hsa-miR-183-5p
- hsa-miR-190a-3p
- hsa-miR-1913
- hsa-miR-192-5p
- hsa-miR-193b-3p
- hsa-miR-2053
- hsa-miR-20a-5p
- hsa-miR-210-3p
- hsa-miR-210-5p
- hsa-miR-2110
- hsa-miR-2115-3p
- hsa-miR-214-3p
- hsa-miR-215-5p
- hsa-miR-22-3p
- hsa-miR-223-5p
- hsa-miR-24-3p
- hsa-miR-25-3p
- hsa-miR-29a-3p
- hsa-miR-29b-2-5p
- hsa-miR-29b-3p
- hsa-miR-29c-3p
- hsa-miR-300
- hsa-miR-302a-5p
- hsa-miR-3121-5p
- hsa-miR-32-5p
- hsa-miR-324-3p
- hsa-miR-335-3p
- hsa-miR-335-5p
- hsa-miR-342-3p
- hsa-miR-3619-5p
- hsa-miR-3621
- hsa-miR-3622a-3p
- hsa-miR-3622b-3p
- hsa-miR-363-3p
- hsa-miR-3658
- hsa-miR-367-3p
- hsa-miR-373-3p
- hsa-miR-375-3p
- hsa-miR-379-3p
- hsa-miR-381-3p
- hsa-miR-4271
- hsa-miR-4325
- hsa-miR-4330
- hsa-miR-4471
- hsa-miR-4503
- hsa-miR-4504
- hsa-miR-4517
- hsa-miR-455-3p
- hsa-miR-4667-5p
- hsa-miR-4700-5p
- hsa-miR-4714-3p
- hsa-miR-4725-3p
- hsa-miR-4725-5p
- hsa-miR-4734
- hsa-miR-4749-3p
- hsa-miR-5007-3p
- hsa-miR-5011-5p
- hsa-miR-509-3p
- hsa-miR-511-3p
- hsa-miR-542-3p
- hsa-miR-548a-3p
- hsa-miR-548ar-3p
- hsa-miR-548av-3p
- hsa-miR-548az-3p
- hsa-miR-548e-3p
- hsa-miR-548f-3p
- hsa-miR-548o-3p
- hsa-miR-5583-3p
- hsa-miR-574-5p
- hsa-miR-624-3p
- hsa-miR-627-5p
- hsa-miR-642a-3p
- hsa-miR-642b-3p
- hsa-miR-649
- hsa-miR-6510-5p
- hsa-miR-6516-3p
- hsa-miR-6516-5p
- hsa-miR-6730-3p
- hsa-miR-6748-5p
- hsa-miR-6759-5p
- hsa-miR-6765-3p
- hsa-miR-6768-5p
- hsa-miR-6780b-5p
- hsa-miR-6792-5p
- hsa-miR-6793-5p
- hsa-miR-6823-5p
- hsa-miR-6852-5p
- hsa-miR-6867-5p
- hsa-miR-7151-5p
- hsa-miR-761
- hsa-miR-767-5p
- hsa-miR-7703
- hsa-miR-7851-3p
- hsa-miR-8059
- hsa-miR-8068
- hsa-miR-8073
- hsa-miR-8081
- hsa-miR-8089
- hsa-miR-888-3p
- hsa-miR-92a-3p
- hsa-miR-92b-3p
- hsa-miR-937-5p
- hsa-miR-9500
